Organism: Homo sapiens
Source: TISSUES (Jensen lab), knowledge channel; confidence from 1 to 5
Aspect: BrendaTissueOBO

Genes annotated directly: confidence 4, UniProtKB-RC (89):
- AGR2 (anterior gradient 2, protein disulphide isomerase family member)
- ALKBH3 (alkB homolog 3, alpha-ketoglutarate dependent dioxygenase)
- AMACR (alpha-methylacyl-CoA racemase)
- APAF1 (apoptotic peptidase activating factor 1)
- ARHGEF26 (Rho guanine nucleotide exchange factor 26)
- BCLAF1 (BCL2 associated transcription factor 1)
- CACNA1G (calcium voltage-gated channel subunit alpha1 G)
- CERS2 (ceramide synthase 2)
- CLNS1A (chloride nucleotide-sensitive channel 1A)
- CMTM5 (CKLF like MARVEL transmembrane domain containing 5)
- CNOT12 (CCR4-NOT transcription complex subunit 12)
- CSTA (cystatin A)
- CTNNA1 (catenin alpha 1)
- CTNND1 (catenin delta 1)
- CTPS1 (CTP synthase 1)
- CTTN (cortactin)
- DKC1 (dyskerin pseudouridine synthase 1)
- DNMT1 (DNA methyltransferase 1)
- DSC1 (desmocollin 1)
- EEF1B2 (eukaryotic translation elongation factor 1 beta 2)
- EEF1D (eukaryotic translation elongation factor 1 delta)
- EIF2AK2 (eukaryotic translation initiation factor 2 alpha kinase 2)
- EIF4EBP1 (eukaryotic translation initiation factor 4E binding protein 1)
- EIF5B (eukaryotic translation initiation factor 5B)
- FBXO25 (F-box protein 25)
- FOLH1 (folate hydrolase 1)
- FRYL (FRY like transcription coactivator)
- FZD1 (frizzled class receptor 1)
- G3BP1 (G3BP stress granule assembly factor 1)
- GAPDH (glyceraldehyde-3-phosphate dehydrogenase)
- HDAC1 (histone deacetylase 1)
- HDGF (heparin binding growth factor)
- HNRNPA3 (heterogeneous nuclear ribonucleoprotein A3)
- HNRNPU (heterogeneous nuclear ribonucleoprotein U)
- IGF2R (insulin like growth factor 2 receptor)
- JPT1 (Jupiter microtubule associated homolog 1)
- JTB (jumping translocation breakpoint)
- KLK4 (kallikrein related peptidase 4)
- LRRC26 (leucine rich repeat containing 26)
- MAGED2 (MAGE family member D2)
- MAP1B (microtubule associated protein 1B)
- MAP4 (microtubule associated protein 4)
- MCM2 (minichromosome maintenance complex component 2)
- MCM3 (minichromosome maintenance complex component 3)
- MFAP1 (microfibril associated protein 1)
- MTHFD1 (methylenetetrahydrofolate dehydrogenase, cyclohydrolase and formyltetrahydrofolate synthetase 1)
- MX1 (MX dynamin like GTPase 1)
- MYH9 (myosin heavy chain 9)
- NDRG1 (N-myc downstream regulated 1)
- NOP56 (NOP56 ribonucleoprotein)
- NSD1 (nuclear receptor binding SET domain protein 1)
- NUCKS1 (nuclear casein kinase and cyclin dependent kinase substrate 1)
- NUCLEOLIN (nucleolin multifunctional protein)
- OAS3 (2'-5'-oligoadenylate synthetase 3)
- PBOV1 (prostate and breast cancer overexpressed 1)
- PCDH11X (protocadherin 11 X-linked)
- PCDH11Y (protocadherin 11 Y-linked)
- PCOTH (prostate and testis expressed opposite C1QTNF9B and MIPEP)
- PDAP1 (PDGFA associated protein 1)
- PERP (p53 apoptosis effector related to PMP22)
- PFKL (phosphofructokinase, liver type)
- PGRMC1 (progesterone receptor membrane component 1)
- PIK3C2G (phosphatidylinositol-4-phosphate 3-kinase catalytic subunit type 2 gamma)
- PRKAR2A (protein kinase cAMP-dependent type II regulatory subunit alpha)
- PSCA
- PSMA3 (proteasome 20S subunit alpha 3)
- PTGES3 (prostaglandin E synthase 3)
- PWP1 (PWP1 homolog, endonuclein)
- RALY (RALY heterogeneous nuclear ribonucleoprotein)
- RGS3 (regulator of G protein signaling 3)
- RNF113A (ring finger protein 113A)
- SCFD1 (sec1 family domain containing 1)
- SKP2 (S-phase kinase associated protein 2)
- SMAD6 (SMAD family member 6)
- SMN1 (survival of motor neuron 1, telomeric)
- SMN2 (survival of motor neuron 2, centromeric)
- SPDEF (SAM pointed domain containing ETS transcription factor)
- STEAP4 (STEAP4 metalloreductase)
- STK39 (serine/threonine kinase 39)
- TFRC (transferrin receptor)
- TMEFF2 (transmembrane protein with EGF like and two follistatin like domains 2)
- TMPO (thymopoietin)
- TOP2B (DNA topoisomerase II beta)
- TRPM8 (transient receptor potential cation channel subfamily M member 8)
- USP10 (ubiquitin specific peptidase 10)
- USP2 (ubiquitin specific peptidase 2)
- XPC (XPC complex subunit, DNA damage recognition and repair factor)
- YBX1 (Y-box binding protein 1)
- ZFPM1 (zinc finger protein, FOG family member 1)

Term: prostate gland cell line
Identifier: BTO:0001019
Child terms with annotated genes: prostate cancer cell line (89)
